Organism: Rattus norvegicus
Source: Rat Genome Database, Mammalian Phenotype annotations

Genes whose perturbation gives this phenotype (7):
- Adgrl3 (adhesion G protein-coupled receptor L3): PMID:31176715
- Cntnap2 (contactin associated protein 2): PMID:30126973; PMID:28364455
- Fmr1 (fragile X messenger ribonucleoprotein 1): PMID:38378836; PMID:36581671
- Myo7a (myosin VIIA): PMID:15965244
- Nlgn3 (neuroligin 3): PMID:28958035
- Nrxn1 (neurexin 1): PMID:25420124
- Shank2 (SH3 and multiple ankyrin repeat domains 2): PMID:29970986

Further genes annotated to more specific terms (3):
- Slc6a4 (solute carrier family 6 member 4)
- Adcy3 (adenylate cyclase 3)
- Prkar1b (protein kinase cAMP-dependent type I regulatory subunit beta)

Phenotype: hyperactivity
general restlessness or excessive movement; more frequent movement from one place to another or having an increased state of activity
Identifier: MP:0001399
Synonyms: hyperactive; increased physical activity
Parent terms: is a abnormal voluntary movement
Child terms with annotated genes: increased vertical activity (4); induced hyperactivity (1); increased locomotor activity (1)
